Disease: Foot dorsiflexor weakness
Species: Homo sapiens
Database: DisGeNET, all sources
UMLS: C1866141
Class: Finding

Score 0.1 to 0.3 (70):
AARS1, ACTA1, ATP1A1, CFL2, LYST, COX6A1, CRYAB, DES, TYMP, EGR2, FHL1, FLNC, GJB1, GYG1, HINT1, DNAJB2, HSPB1, IGHMBP2, KARS1, LBR, LMNA, MARS1, MME, MPV17, MPZ,
MYH7, NEB, NEFL, PMP22, POLG, TBCE, TIA1, TPM2, TTN, VCP, RAB7A, DYSF, TCAP, SQSTM1, MCM3AP, AIFM1, MYOT, MFN2, SCO2, GNE, SIGMAR1, KLHL41, LDB3, MORC2, KIF1B,
SMCHD1, SACS, BSCL2, LRP12, RRM2B, GDAP1, LMOD3, PNPLA2, PRX, TRPV4, INF2, COA7, FA2H, SPG11, SBF2, ORAI1, LRSAM1, MTRFR, ADSS1, HNRNPUL2-BSCL2
